Blood_vessel_endothelium
Homo sapiens, Enrichr library Jensen TISSUES

Set type: genes or proteins expressed in a tissue or cell type
Resource: http://tissues.jensenlab.org/

Genes (124):
- KNG1 (kininogen 1)
- IL10 (interleukin 10)
- DCN (decorin)
- MAPK3 (mitogen-activated protein kinase 3)
- SMAD2 (SMAD family member 2)
- MMP9 (matrix metallopeptidase 9)
- DNTT (DNA nucleotidylexotransferase)
- ADAM17 (ADAM metallopeptidase domain 17)
- F7 (coagulation factor VII)
- GJA1 (gap junction protein alpha 1)
- ADM (adrenomedullin)
- NCF1 (neutrophil cytosolic factor 1)
- LPA (lipoprotein(a))
- CYBB (cytochrome b-245 beta chain)
- FOS (Fos proto-oncogene, AP-1 transcription factor subunit)
- ALB (albumin)
- PDCD10 (programmed cell death 10)
- KLK4 (kallikrein related peptidase 4)
- SERPINF2 (serpin family F member 2)
- EDNRB (endothelin receptor type B)
- SCARB1 (scavenger receptor class B member 1)
- HBEGF (heparin binding EGF like growth factor)
- AGTR1 (angiotensin II receptor type 1)
- MMP3 (matrix metallopeptidase 3)
- LDLR (low density lipoprotein receptor)
- TAC1 (tachykinin precursor 1)
- MPO (myeloperoxidase)
- HMOX1 (heme oxygenase 1)
- TYMP (thymidine phosphorylase)
- PARP1 (poly(ADP-ribose) polymerase 1)
- CRP (C-reactive protein)
- PLAT (plasminogen activator, tissue type)
- ITGA2B (integrin subunit alpha 2b)
- EPHA2 (EPH receptor A2)
- EDN2 (endothelin 2)
- HSPA5 (heat shock protein family A (Hsp70) member 5)
- HTR7 (5-hydroxytryptamine receptor 7)
- ABCG2 (ATP binding cassette subfamily G member 2 (JR blood group))
- ABCA1 (ATP binding cassette subfamily A member 1)
- GJA5 (gap junction protein alpha 5)
- IL1B (interleukin 1 beta)
- P2RY2 (purinergic receptor P2Y2)
- EDN1 (endothelin 1)
- SOD3 (superoxide dismutase 3)
- PGF (placental growth factor)
- SERPINE1 (serpin family E member 1)
- CALM1 (calmodulin 1)
- SERPINC1 (serpin family C member 1)
- OLR1 (oxidized low density lipoprotein receptor 1)
- PLA2G1B (phospholipase A2 group IB)
- NOX1 (NADPH oxidase 1)
- LEP (leptin)
- NOX4 (NADPH oxidase 4)
- REN (renin)
- EDNRA (endothelin receptor type A)
- PPBP (pro-platelet basic protein)
- JUN (Jun proto-oncogene, AP-1 transcription factor subunit)
- TRPV4 (transient receptor potential cation channel subfamily V member 4)
- RHOA (ras homolog family member A)
- GJA4 (gap junction protein alpha 4)
- EDN3 (endothelin 3)
- ACE (angiotensin I converting enzyme)
- HMGCR (3-hydroxy-3-methylglutaryl-CoA reductase)
- EGR1 (early growth response 1)
- CCL2 (C-C motif chemokine ligand 2)
- NOTCH4 (notch receptor 4)
- CD2AP (CD2 associated protein)
- APLN (apelin)
- PPARG (peroxisome proliferator activated receptor gamma)
- F2 (coagulation factor II, thrombin)
- AGTR2 (angiotensin II receptor type 2)
- AQP1 (aquaporin 1 (Colton blood group))
- NOTCH1 (notch receptor 1)
- MYLK (myosin light chain kinase)
- CD68 (CD68 molecule)
- INS (insulin)
- PTGIR (prostaglandin I2 receptor)
- TF (transferrin)
- PTGIS (prostaglandin I2 synthase)
- CALM2 (calmodulin 2)
- HSPB2-C11orf52 (HSPB2-C11orf52 readthrough (NMD candidate))
- CALM3 (calmodulin 3)
- APOB (apolipoprotein B)
- PTGS1 (prostaglandin-endoperoxide synthase 1)
- WDTC1 (WD and tetratricopeptide repeats 1)
- ELN (elastin)
- ABCB1 (ATP binding cassette subfamily B member 1)
- LOX (lysyl oxidase)
- CALCRL (calcitonin receptor like receptor)
- GPIHBP1 (glycosylphosphatidylinositol anchored high density lipoprotein binding protein 1)
- HMOX2 (heme oxygenase 2)
- NPPC (natriuretic peptide C)
- IGF1 (insulin like growth factor 1)
- MMP2 (matrix metallopeptidase 2)
- PCLAF (PCNA clamp associated factor)
- AKT1 (AKT serine/threonine kinase 1)
- ESR2 (estrogen receptor 2)
- NOS2 (nitric oxide synthase 2)
- TRPC1 (transient receptor potential cation channel subfamily C member 1)
- NOS3 (nitric oxide synthase 3)
- EPO (erythropoietin)
- CASP3 (caspase 3)
- NOS1 (nitric oxide synthase 1)
- XK (X-linked Kx blood group antigen, Kell and VPS13A binding protein)
- IGFBP7 (insulin like growth factor binding protein 7)
- VASP (vasodilator stimulated phosphoprotein)
- MMP1 (matrix metallopeptidase 1)
- TIMP1 (TIMP metallopeptidase inhibitor 1)
- APOA1 (apolipoprotein A1)
- TIMP2 (TIMP metallopeptidase inhibitor 2)
- BMP2 (bone morphogenetic protein 2)
- ADIPOQ (adiponectin, C1Q and collagen domain containing)
- CAT (catalase)
- CYBA (cytochrome b-245 alpha chain)
- DECR1 (2,4-dienoyl-CoA reductase 1)
- HSPB1 (heat shock protein family B (small) member 1)
- HSPB3 (heat shock protein family B (small) member 3)
- CCR2 (C-C motif chemokine receptor 2)
- HSPA4 (heat shock protein family A (Hsp70) member 4)
- TRPC4 (transient receptor potential cation channel subfamily C member 4)
- SPP1 (secreted phosphoprotein 1)
- IL6 (interleukin 6)
- PDGFA (platelet derived growth factor subunit A)
- APOE (apolipoprotein E)
